Organism: Danio rerio
Source: Gene Ontology annotations
Aspect: biological process
Evidence codes: IEA electronic annotation

Genes annotated directly (1):
- acadsb (acyl-CoA dehydrogenase short/branched chain): involved in, IEA

Further genes annotated to more specific terms (82):
lpin2 ldhbb cdo1 cyp26a1 npl hpda amdhd2 acot7 oat cyp26b1 prodha sdsl pipox acox3 hoga1 hibch glsa acoxl nos1 gpt ldhba prodhb abcd1 kynu cpt1b
hacl2 si:dkey-238o13.4 aldh1l2 haao renbp abhd2b si:dkey-103j14.5 abat lpin1b gcat gnpda2 acadm aass echs1 aldh4a1 cpt1ab gls2a aldh7a1 aldh5a1 asrgl1 kmo phyh tat echdc1 tdo2b
hdc arg1 amdhd1 mpc1 decr1 si:ch211-198n5.11 tdo2a acat1 gpt2 hal slc25a44a adtrp prodh2 ldhd gldc si:ch211-256m1.8 fah eci1 auh glsb cpt1aa si:ch211-217a12.1 abhd2a cpt2 ehhadh
hmgcll1 ddo afmid decr2 abcd4 ldha got2a

GO term: carboxylic acid catabolic process
The chemical reactions and pathways resulting in the breakdown of carboxylic acids, any organic acid containing one or more carboxyl (-COOH) groups.
Identifier: GO:0046395
Synonyms: carboxylic acid breakdown; carboxylic acid catabolism; carboxylic acid degradation
Parent terms: is a carboxylic acid metabolic process; is a small molecule catabolic process
Child terms with annotated genes: sulfur amino acid catabolic process (1); aromatic amino acid catabolic process (12); branched-chain amino acid catabolic process (4); N-acetylneuraminate catabolic process (4); dicarboxylic acid catabolic process (2); monocarboxylic acid catabolic process (35); proteinogenic amino acid catabolic process (39); non-proteinogenic amino acid catabolic process (3)
